Organism: Homo sapiens
Source: GeneSigDB
Tissue: Stem Cell
Study organism: Human
Platform: affy_U133A
Source paper: PMID 16584535, Table11

Genes (45):
DENND2D, RRM1, TSGA10, SORL1, GLS2, TUBG1, SLC7A6, TNFRSF10B, HERC5, NME1-NME2, TNFSF4, TRIM22, RAD51C, TRIAP1, ZMAT3, XPC, CDKN1A, FDXR, CD38, ASCC3, DRAM1, GAL3ST4, CCDC90B, CCNG1, DDB2,
MIR939, EI24, CROT, PRKAB1, FAS, GADD45A, MAP4K4, PIDD1, AEN, TOB1, REV3L, SESN1, AMZ2, ITM2B, TP53TG1, TRAF3IP2, LIF, IRAG2, BIK, HLA-B

Signature: StemCell_Barenco06_50genes
Table 1. Top 50 genes predicted by hidden variable dynamic modeling to be p53 regulated  ranked by sensitivity Z score Low model scores and higher Z score constitute better model fits. The data are compared with validation scores for gene sensitivity to small interfering (si)RNAp53 (higher = better). Plain text indicates genes not previously recorded as p53 targets. Bold text indicates experimentally demonstrated p53 targets.
